Muscularis cell, Pancreas, Pancreatic Ductal Adenocarcinoma
Mus musculus, CellMarker 2.0

Papers: Integrative spatial analysis of cell morphologies and transcriptional states with MUSE. Nature biotechnology 2022 (PMID 35347329)
Tissue: Pancreas
Condition: Pancreatic Ductal Adenocarcinoma

Marker genes (3):
- Cnn1 (calponin 1): experiment (PMID 35347329)
- Tagln (transgelin): experiment (PMID 35347329)
- Myh11 (myosin, heavy polypeptide 11, smooth muscle): experiment (PMID 35347329)
